Organism: Homo sapiens
Source: miEAA, miRWalk GO mature

microRNAs (42):
hsa-miR-30c-5p, hsa-miR-193b-3p, hsa-miR-92a-3p, hsa-miR-155-5p, hsa-miR-130b-3p, hsa-miR-320a-3p, hsa-miR-224-5p, hsa-miR-16-5p, hsa-miR-130a-3p, hsa-miR-200a-3p, hsa-miR-222-3p, hsa-miR-21-5p, hsa-miR-146a-5p, hsa-miR-218-5p, hsa-miR-335-5p, hsa-miR-30a-5p, hsa-miR-18a-5p, hsa-miR-484, hsa-miR-30d-5p, hsa-miR-19b-3p, hsa-miR-744-5p, hsa-miR-26a-5p, hsa-miR-20a-5p, hsa-miR-182-5p, hsa-miR-633,
hsa-miR-324-5p, hsa-miR-483-3p, hsa-miR-615-3p, hsa-miR-93-5p, hsa-miR-103a-3p, hsa-miR-17-5p, hsa-miR-200b-3p, hsa-miR-186-5p, hsa-miR-454-3p, hsa-miR-24-3p, hsa-miR-505-5p, hsa-miR-30b-5p, hsa-miR-199a-5p, hsa-miR-19a-3p, hsa-miR-375-3p, hsa-miR-652-3p, hsa-miR-301a-3p

microRNA set: GO0007183 smad protein complex assembly
